# bilirubin

Organism: Homo sapiens
Source: Harmonizome dataset GAD Gene-Disease Associations
Set type: disease
Association: gene-disease associations curated from genetic association studies
Measurement: genetic association by data aggregation from genome-wide association and other genetic association studies

A member of the class of biladienes that is a linear tetrapyrrole, product of heme degradation. It is produced in the reticuloendothelial system by the reduction of biliverdin and transported to the liver as a complex with serum albumin. (Chemical Entities of Biological Interest Ontology, CHEBI_16990)

Genes (28):
- UGT1A9 (UDP glucuronosyltransferase family 1 member A9)
- FMNL2 (formin like 2)
- SLCO1B1 (solute carrier organic anion transporter family member 1B1)
- UGT1A1 (UDP glucuronosyltransferase family 1 member A1)
- ERCC4 (ERCC excision repair 4, endonuclease catalytic subunit)
- RUNX1 (RUNX family transcription factor 1)
- KLHL1 (kelch like family member 1)
- ABCC2 (ATP binding cassette subfamily C member 2)
- UGT1A3 (UDP glucuronosyltransferase family 1 member A3)
- UGT1A10 (UDP glucuronosyltransferase family 1 member A10)
- CAMK4 (calcium/calmodulin dependent protein kinase IV)
- HMOX1 (heme oxygenase 1)
- UGT1A4 (UDP glucuronosyltransferase family 1 member A4)
- USP40 (ubiquitin specific peptidase 40)
- TRIM44 (TRIM family member 44)
- UGT1A5 (UDP glucuronosyltransferase family 1 member A5)
- UGT1A6 (UDP glucuronosyltransferase family 1 member A6)
- TKTL1 (transketolase like 1)
- ARHGEF7 (Rho guanine nucleotide exchange factor 7)
- MROH2A (maestro heat like repeat family member 2A)
- UGT1A7 (UDP glucuronosyltransferase family 1 member A7)
- CDH8 (cadherin 8)
- FREM2 (FRAS1 related extracellular matrix 2)
- SLC67A1 (solute carrier family 67 member 1)
- BLVRA (biliverdin reductase A)
- UGT1A8 (UDP glucuronosyltransferase family 1 member A8)
- TDRP (testis development related protein)
- BTBD16 (BTB domain containing 16)
